Organism: Homo sapiens
Source: singleCellBase
Tissue: Liver

Markers, PMID 31155493 (4):
- KRT17 (keratin 17)
- KRT7 (keratin 7)
- SPP1 (secreted phosphoprotein 1)
- TPOP2

Markers, PMID 31155493 (4):
- SOX17 (SRY-box transcription factor 17)
- NEUROG3 (neurogenin 3)
- PROX1 (prospero homeobox 1)
- FOXA2 (forkhead box A2)

Cell type: Biliary cells, Liver
Subtypes: Biliary tree stem-like cells
Papers: Modeling Steatohepatitis in Humans with Pluripotent Stem Cell-Derived Organoids
